# translational termination

Organism: Homo sapiens
Source: Gene Ontology annotations
Aspect: biological process
Evidence codes: IBA biological aspect of ancestor; IDA direct assay; IEA electronic annotation; TAS traceable author statement

The process resulting in the release of a polypeptide chain from the ribosome, usually in response to a termination codon (UAA, UAG, or UGA in the universal genetic code).

Genes annotated directly (6):
- HEMK1 (HemK methyltransferase 1, mitochondrial release factors N(5)-glutamine): involved in, IBA
- GSPT2 (G1 to S phase transition 2): involved in, IDA PMID:15987998; IDA PMID:16777602; IBA
- APEH (acylaminoacyl-peptide hydrolase): involved in, TAS
- ABCE1 (ATP binding cassette subfamily E member 1): involved in, IDA PMID:20122402; IBA
- ETF1 (eukaryotic translation termination factor 1): acts upstream of or within, IDA PMID:7990965 | involved in, IDA PMID:10445876; IDA PMID:16777602; IDA PMID:26245381; IDA PMID:27863242; 2 more
- GSPT1 (G1 to S phase transition 1): involved in, IDA PMID:15987998; IDA PMID:16777602; IDA PMID:27863242; IBA

Genes annotated directly: involved in, IEA (4):
- MRPL58 (mitochondrial ribosomal protein L58)
- MTRF1 (mitochondrial translation release factor 1)
- MTRF1L (mitochondrial translation release factor 1 like)
- MTRFR (mitochondrial translation release factor in rescue)

Complexes and other annotated entities (2):
- ERF1-ERF3 translation release factor complex, GSPT1 variant: involved in, IDA PMID:16777602
- ERF1-ERF3 translation release factor complex, GSPT2 variant: involved in, IDA PMID:16777602

Further genes annotated to more specific terms (2):
- GFM2 (GTP dependent ribosome recycling factor mitochondrial GFM2)
- MRRF (mitochondrial ribosome recycling factor)

Identifier: GO:0006415
Synonyms: translation termination; translational complex disassembly
Parent terms: is a protein-containing complex disassembly; part of translation
Child terms with annotated genes: cytoplasmic translational termination (1); mitochondrial translational termination (6)
